Inh L1-6 Sst Npy (Sset Chodl) (id:299)
Homo sapiens, Enrichr library HuBMAP ASCT plus B augmented w RNAseq Coexpression

Set type: marker genes of a cell type
Resource: https://hubmapconsortium.github.io/ccf-asct-reporter/

Genes (99):
NPY2R, ST8SIA3, ATP2B3, KIF5C, STMN2, CALY, CLVS2, SNAP25, GAP43, NRXN1, FBLL1, VSTM2A, LRRTM1, HAPLN4, ELAVL4, PHYHIPL, SNCB, TAGLN3, SCRT1, CAMKV, ADCYAP1R1, GRIK5, NEFM, OLFM3, CA10,
TMEM151B, HPCA, KCNQ2, SNAP91, PLPPR5, SULT4A1, NCAN, CNTFR, ZDHHC22, MAPK4, TCEAL7, RIMBP2, LRRC3B, PCDH8, TTBK1, CARTPT, ASTN1, BRINP1, SYNPR, SPOCK3, ATRNL1, CPNE4, TCEAL2, LY6H, PAK5,
SEZ6L, TMEM196, UNC5D, KCNC1, RAB3C, INA, MAGEL2, TMEFF2, HRH3, BEX1, CHGA, SYT4, CHGB, SLC8A2, RIPPLY2, KIF5A, ADGRA1, ACTL6B, CPLX2, SST, TMEM229A, NXPH1, KCNIP1, ZCCHC12, PTPN5,
CHRM1, RIT2, TCEAL6, CACNA1B, ZNF536, ELAVL3, FAM163B, CDK5R2, DUSP26, ADGRB3, CELF3, GRIA2, SCG2, HS3ST4, TCEAL5, NOL4, ASIC2, TMEM179, KIF1A, GDAP1L1, NPY, CTNND2, SLC32A1, CADPS
